# Vincristine

Organism: Homo sapiens
Source: Harmonizome dataset CTD Gene-Chemical Interactions
Set type: chemical
Association: gene-chemical associations by manual literature curation
Measurement: association by literature curation

A vinca alkaloid that has formula C46H56N4O10. (Chemical Entities of Biological Interest Ontology, CHEBI_28445)

Genes (154):
ABCB1, ABCB11, ABCC1, ABCC10, ABCC2, ABCC4, ABCC5, ACHE, ADRB2, AICDA, AKT1, ALDH1A1, ARSA, ATP7A, ATP7B, AVP, BAK1, BAX, BCL2, BCL2L1, BDKRB1, BDKRB2, BRCA1, BRCA2, CAMKK1,
CASP3, CAT, CCNA2, CCNB1, CD44, CDK5, CDK7, CDKN2A, CEP250, CHST5, CIAPIN1, CYP1A2, CYP2C8, CYP2C9, CYP3A4, CYP3A5, CYP8B1, DPYD, EPHX1, ERBB2, ERCC2, EXO1, F2, F3, FASLG,
FGFR4, FIG4, FOS, GCLC, GCLM, GHR, GLI1, GPX1, GSTM1, GSTP1, GSTZ1, GTF2H1, HELQ, HERPUD1, HMMR, HSPB2, HTR2A, ID3, IFNA1, IGF1, IGHMBP2, IL2, IL6, JUN, KCNA5,
LRP5, LTA, MAPKBP1, MAPRE1, MAPRE3, MBL2, MGMT, MPZ, MTR, MUTYH, MYCN, MYO3A, NAT1, NFATC2, NGF, NMNAT3, NOS1, NPC2, NR1I2, NRP1, OSGEP, P2RX7, PARP1, PASK, PLXDC2,
PMP22, POLB, POLG, POLR1H, PON2, PPARD, PPP1R1B, PRKCD, PRKCE, PRNP, PRX, PSMB7, PTGIS, PTGS1, PTK2B, PTPN13, QRICH1, RAC2, RBM17, RGS10, RGS17, RPL6, RRM1, RUNX3, SCARB1,
SELE, SEM1, SERPINB2, SERPINE1, SIM1, SLC10A2, SLC12A6, SLC22A5, SLC28A1, SLC2A1, SOD3, SRD5A2, SRI, SULT2B1, TNF, TNFSF8, TNNI3, TP53, TPI1, TPP1, TRPV4, TSPO, TWF1, TYMS, UCHL1,
UCP1, UGT2B7, VDR, ZNF596

Link: http://ctdbase.org/detail.go?type=chem&acc=D014750
